GO term: mitotic recombination
Species: Candida dubliniensis CD36
Database: Gene Ontology annotations
Description: The exchange, reciprocal or nonreciprocal, of genetic material between one DNA molecule and a homologous DNA region that occurs during mitotic cell cycles.
Identifier: GO:0006312
Parent terms: is a DNA recombination
Child terms with annotated genes: gene conversion at mating-type locus (6); resolution of mitotic recombination intermediates (1)
Aspect: biological process
Evidence codes: IEA electronic annotation

Genes annotated directly (1):
- RAD51 (recombinase): acts upstream of or within, IEA

Further genes annotated to more specific terms (7):
RAD10, POL1, RAD1, MSH2, YBL053, SGS1, MSH3
